# NCIH292

Organism: Homo sapiens
Source: Harmonizome dataset CCLE Cell Line Gene CNV Profiles
Set type: cell line
Association: gene-cell line associations by copy number variation of gene across cell lines
Measurement: copy number variation by microarray

Mucoepidermoid human lung carcinoma cell line; established from a black female 32 years old; Morphology: epithelial. (BRENDA Tissue and Enzyme Source Ontology, BTO_0002418)

High copy number (300):
ST3GAL4, C11orf65, FADS6, THSD7A, IQGAP2, PTPN5, TMEM86A, MRGPRX1, MIR548AE2, SPTY2D1, MISFA, LDHAL6A, TSG101, UEVLD, TPH1, IGSF22, LDHC, SAA3P, MRGPRX3, SAA1, HPS5, KCNC1, MYOD1, LOC494141, SAA4,
MRGPRX4, SAA2-SAA4, SAA2, SERGEF, SAAL1, GTF2H1, ABCC8, KCNJ11, NCR3LG1, LDHA, USH1C, OR7E14P, TNNT3, RIC3, LMO1, NUCB2, PIK3C2A, SDK1, RPS13, TUB, EIF3F, NLRP10, OR10A6, OR10A3, OR5P3,
BET1L, CIMAP1A, OR5E1P, MRPL23, KCNQ1DN, KCNQ1OT1, H19, MRPL23-AS1, MIR675, SYT8, TNNI2, C11orf58, CTSD, IFITM10, LOC283299, KCNQ1, GLRX3, ZNF214, RBMXL2, NLRP14, CTAGE7P, C10orf143, ARFIP2, TIMM10B, OR2AG1,
OR6A2, OR2D2, OR10A2, OR10A4, OR2AG2, ILK, TAF10, DNHD1, RRP8, GVINP1, TPP1, DCHS1, OR10A5, CD81, TSSC4, TRPM5, OR2D3, MIR4298, MRPL17, CDKN1C, FAM99A, PLEKHA7, LSP1, OR56A1, CTR9,
EIF4G2, SNORD97, HPX, ASCL3, NLRP6, PGGHG, IFITM5, DUSP8, OR52L1, ZNF215, KRTAP5-AS1, KRTAP5-4, KRTAP5-1, KRTAP5-2, RIC8A, SYT9, TRIM66, SNORA3B, RPL27A, SNORA3A, CARS1, SNORA54, PHLDA2, NAP1L4, MRGPRG,
MRGPRG-AS1, MRGPRE, OR56B4, C11orf21, ASCL2, TSPAN32, AKIP1, OSBPL5, C11orf16, SIGIRR, PKP3, ANO9, SLC67A1-AS, SLC67A1, SNORA23, APBB1, SMPD1, IFITM2, FAM99B, OR56A4, TMEM9B, NRIP3, ZBED5, OR52I2, OR52I1,
ZBED5-AS1, TRIM68, OR56A3, OR56A5, KRTAP5-6, KRTAP5-5, TRIM3, IFITM3, IFITM1, CYB5R2, OVCH2, SCT, CDHR5, DRD4, DENND2B, OLFML1, CSNK2A3, PTDSS2, OR51G2, OR51G1, B4GALNT4, SIRT3, KRTAP5-3, OR52R1, OR51F2,
OR51F1, BRSK2, IPO7, OR51T1, CNGA4, C11orf42, OR52B2, OR52W1, FHIP1B, OR7E12P, ZNF195, SCUBE2, KRT8P41, MIR5691, OR51S1, OR51A7, OR52K1, OR52K2, STK33, ART5, OR56B1, ZNF143, LOC644656, TRIM34, OR52N4,
PSMD13, DENND5A, RNH1, OR52H1, UBQLNL, UBQLN3, TRIM21, TOLLIP-DT, MUC2, MUC5B, TOLLIP, ADM, OR52E2, SLC25A22, POLR2L, CRACR2B, CEND1, SNORA52, RPLP2, PNPLA2, TSPAN4, CD151, PIDD1, CAVIN3, LMNTD2,
LRRC56, HRAS, RASSF7, MIR210HG, MIR210, OR52A5, OR52A1, MUC6, CHID1, AP2A2, OR52B6, LYVE1, IRF7, EPS8L2, TMEM80, OR52D1, LOC171391, GATD1, DEAF1, PPFIBP2, CHRNA10, OR51E2, TRIM5, TRIM22, ART1,
MTRNR2L8, MIR4485, RNF141, WEE1, TMEM41B, SOX6, OR51D1, OR51B6, OR51B2, C11orf40, MMP26, OR51L1, OR51E1, CALCB, OR51B4, OR51M1, OR52J3, PHRF1, LOC143666, TALDO1, IRAG1-AS1, AMPD3, NUP98, OR52M1, OR51Q1,
HBD, HBE1, HBBP1, OR51V1, HBB, TRPC2, OR52E6, OR52N2, MIR4299, OR5P2, OR51I1, PTH, CALCA, CYP2R1, OR51I2, INSC, OR52B4, RHOG, PGAP2, OR51B5, MIR4686, HBG2, COPB1, GALNT18, TSSC2

Low copy number (1154):
SNU13, SPEN-AS1, MIR3134, ADARB1, SPEN, SLC37A1, CRB1, MIR3654, MIR31HG, GUCD1, SNRPD3, POM121L9P, PITPNA, SLC13A3, BTBD3, POM121L10P, TOP1P2, PIWIL3, BCRP3, GGT1, LRRC75B, LHFPL7, CRYBB3, ADORA2A, UBASH3A,
C22orf46P, LOC100128531, SEL1L2, TOB2, PHF5A, NDUFAF5, ESF1, TEF, CSDC2, PMM1, POLR3H, CHADL, XRCC6, ACO2, DESI1, ZC3H7B, ISM1-AS1, SUSD2, GGT5, TASP1, CHGB, LOC643406, TRMT6, LRRN4, CRLS1,
PCNA, PCNA-AS1, TMEM230, RFPL1S, RFPL1, SLC10A7, APOBEC3C, SDC3, SNORD103C, SELENOM, INPP5J, PRR5-ARHGAP8, PROKR2, SGSM1, FAM131C, SEC14L2, CCDC157, KIAA1656, RNF215, MTFP1, RANGAP1, L3MBTL2, ISM1, SNORD43, SNORD83A,
SNORD83B, SNORD139, ATF4, RPS19BP1, TMEM72, SF3A1, OSM, CASTOR1, UQCR10, TBC1D10A, ASCC2, LIF, BMP2, GPCPD1, MIR3653, SNORD125, AP1B1, MCM8, APOBEC3D, HAO1, TMX4, MTMR3, ZMAT5, SNAP25, LAMP5,
ANKEF1, SHLD1, KCNK10, MIR103B2, MIR103A2, PANK2, CST2, ADRA1D, LINC01433, NOL12, GGA1, SH3BP1, CDC42EP1, LGALS2, LGALS1, CST13P, CST8, CST4, CSTL1, NXT1, CST9, CST3, MFNG, CARD10, SMTN,
MECR, SLC23A2, PRNT, PRNP, PRND, SRRD, HPS4, TFIP11, ASPHD2, PUM1, SNORD103B, SNORD103A, PLA2G3, TMEM200B, MIR3928, PIK3IP1, PATZ1, RNF185, DRG1, LOC100134868, MIR663A, MIR663AHG, LIMK2, NCOR1P1, SRARP,
FAM182B, UPB1, NKX2-2, NKX2-4, XRN2, CYP2B7P, SLC35E4, SEC14L4, SDC4P, SEC14L3, SEC14L6, TCN2, PES1, MIR3200, GGTLC1, MORC2-AS1, MORC2, DNAJB7, ST13, MIR4766, XPNPEP3, SLC25A17, TUG1, KIAA1671, CST7,
MIR33A, CCDC134, SEPTIN3, NIPSNAP1, LOC400927, SMIM45, CENPM, SHISA8, SREBF2, CABP7, NEFH, HORMAD2, LINC00658, RHBDD3, MKKS, APOBEC3G, APOBEC3F, CBX7, SPEF1, CENPB, MRPS26, GNRH2, OXT, UBOX5-AS1, UBOX5,
AVP, FASTKD5, CPXM1, DDRGK1, C20orf141, PCED1A, SLC4A11, TMEM239, MIR1292, NOP56, TGM6, ZNF343, SNORD86, SNORD57, SNORA51, SNORD119, SNORD110, SNRPB, SNORD56, GFRA4, IFT27, LL22NC01-81G9.3, ENTHD1, CST1, CYTH4,
MIR659, MIR658, RAC2, CSF2RB, CIMIP4, TST, NCF4, MPST, SSTR3, ANKRD54, GALR3, IL2RB, CHSY3, LOC339593, H1-0, GCAT, PDXP, NAPB, CD93, CST11, GZF1, LINC00656, WBP2NL, PDYN, CBX6,
CST9L, DMC1, KDELR3, ACSS1, FOXRED2, MIR548J, MATN1-AS1, CRYBA4, CRYBB1, EIF3D, PAX1, SNORD99, SNORA61, SNHG12, SNORA16A, SNORA44, RAB42, RNU11, TRNAU1AP, TAF12, YWHAH-AS1, YWHAH, OPRD1, SRSF4, ZBTB17,
EIF3L, ATP5IF1, DNAJC8, XKR8, RPA2, PPP1R8, SCARNA1, STX12, THEMIS2, SEC23B, SMIM26, POLR3F, RBBP9, MIR3192, MED18, EYA3, SESN2, THBD, SSTR4, FLJ33581, MN1, AP1B1P1, RFPL2, RFPL3S, RFPL3,
RTCB, ACSL4, DUSP18, GAL3ST1, OSBP2, OTOR, SNRPB2, DDX17, RBX1, LOC100289473, YTHDF2, LOC100506472, TAB1, GMEB1, RPL3, MIEF1, MGAT3, UQCRHL, LINC01432, ZNF337, ENTPD6, NINL, LOC284798, VSX1, NANP,
ADISSP, THOC5, RNF24, APOBEC3H, GAS2L1, RASL10A, EWSR1, EMID1, JAG1, LOC100130899, MIR3199-1, MIR3199-2, PITPNB, TTC28-AS1, ITPA, VPS16, LZTS3, ADAM33, FBXW4P1, LINC00261, KIZ, MIR4764, CDC25B, AP5S1, LOC100288069,
FERMT1, ISX, PTPRU, FAM227A, CBY1, NPTXR, TOMM22, JOSD1, DNAL4, SMOX, APMAP, SUN2, IFI6, FGR, MATN1, CRYBB2, SIRPG, MIR3909, TOM1, MAFF, TMEM184B, CSNK1E, C22orf23, POLR2F, MICALL1,
SIRPA, EPB41, ZNF133, PET117, KAT14, DZANK1, LINC00851, FAM182A, LOC284788, CDS2, SLC16A8, BAIAP2L2, NAA20, SLC5A4, LOC339666, MIR4695, ALDH4A1, TAS1R2, CLCNKB, XBP1, CCDC117, PHACTR4, HMGXB4, MIR1281, INSM1,
CACNA1I, HSPA12B, PHETA2, SMDT1, NAGA, EMC1, NBL1, GINS1, DDI2, SLC25A34, MRTO4, LOC100506730, FBLIM1, AGMAT, LOC100270804, LINC00652, DNAJC16, PLEKHM2, CTRC, CASP9, EFHD2, ADSL, TNFRSF13C, SCP2D1, CELA2B,
C22orf31, SNAP25-AS1, ZNRF3-AS1, MYOM3, MIR378F, PNRC2, IFNLR1, GALE, LYPLA2, HMGCL, CNR2, FUCA1, EBF4, IDH3B, DNAAF9, TGM3, ATRN, SIGLEC1, CES5AP1, ZDHHC8BP, TIMP3, HSCB, PVALB, C1QTNF6, KCTD17,
TMPRSS6, GPC6-AS2, NIPAL3, GRAP2, GRHL3, SRRM1, CHEK2, STK35, CYP2D6, CYP2D7, FAM43B, PLA2G2D, CAMK2N1, MUL1, RNF186, LINC01141, FAM76A, PLA2G2E, OTUD3, PLA2G2C, PLA2G2F, UBXN10, VWA5B1, MRTFA, CD164L2,
GPR3, SYTL1, LOC644961, TMEM222, RPL21P28, MCM5, RASD2, TOP3B, APOL6, MIR4534, SOX10, KLHDC7A, PPM1F, PISD, DEPDC5, FLRT3, FAM110A, TEX11, FKBP1A, RAD21L1, SIRPD, PTAFR, OVOL2, MGME1, SMPDL3B,
SDCBP2-AS1, FKBP1A-SDCBP2, SDCBP2, NSFL1C, SIRPB2, PICK1, CRNKL1, CHCHD10, C22orf15, MMP11, VPREB3, ZNF70, FBXO7, C22orf42, DRICH1, SNORD17, SNX5, IFFO2, OGFRP1, TCF20, OR2T10, FHAD1, PDGFB, CST5, AKR7A2,
SLC66A1, MICOS10, MICOS10-NBL1, NDUFA6, ABHD12, PYGB, AKR7A3, TMEM82, OR2T11, EPHA1, MEI1, TMEM51-AS1, TMEM72-AS1, PADI6, PADI4, BMS1P20, SDHB, PAK5, ATP13A2, SCP2D1-AS1, IL22RA1, HNRNPR, SRSF10, ZNF436-AS1, ZNF436,
RPL11, ELOA, ELOA-AS1, ID3, PITHD1, SLC2A11, MIF, MIF-AS1, MCHR1, LOC284632, PTPRA, ASAP3, CACNG2, DERL3, SACK1F, RSPH14, GNAZ, FOXA2, RCAN3AS, RCAN3, STPG1, MIR4420, PLA2G2A, TCF15, SRXN1,
GTPBP1, AHDC1, HP1BP3, SH2D5, CDA, KIF17, PINK1, TMEM74B, FGGY, FCN3, MAP3K6, WDTC1, MIAT, SLC9A1, WASF2, GRK3, CLDN5, LINC00895, RASSF2, RIN2, PRAMEF17, PEX26, TUBA8, SRM, EXOSC10,
ANGPTL7, MTOR-AS1, MTOR, SNPH, PSMF1, IGLL1, PLCB4, SHOX, YPEL1, PRAMEF16, RUNX3, UBR4, CWF19L2, SFI1, RGL4, NECAP2, TEX46, BFSP1, DSTN, SNHG3, RCC1, SPECC1L, PRAMEF20, PRAMEF19, LOC391003,
LOC100130264, HIC2, CROCCP3, MIR429, MIR200A, MIR200B, CYP2B6, C1QTNF12, B3GALT6, HTR6, RALGAPA2, AKR7L, NDUFA6-DT, LRRC74BNL, P2RX6, P2RX6P, SLC7A4, SLX4IP, CELA2A, SERPIND1, FNDC10, MIB2, VPREB1, IGLL3P, HTR1D,
POM121L4P, E2F2, ANKRD62P1-PARP4P3, TMC2, RNU12, ATP5MGL, CYB5R3, A4GALT, C1QA, MIR4684, EPHA8, ZBTB40, ELFN2, TRIOBP, LDLRAD2, CSNK2A1, KCNJ4, TXN2, TPST2, DDOST, WNT4, SEZ6L, ACTL8, HMOX1, UFD1,
APOL5, MB, MIR301B, MIR130B, TMEM51, SPTLC3, PRR14L, SLC52A3, MAD2L2, FBXO2, FBXO6, FBXO44, UBIAD1, TARDBP, MASP2, C20orf202, DISP3, TRNP1, TENT5B, CPTP, TAS1R3, DVL1, INTS11, MXRA8, PUSL1,
SCNN1D, ACAP3, LOC646471, MTFR1L, SELENON, PAQR7, AUNIP, GP1BB, SEPTIN5, SEPT5-GP1BB, LOC100506393, CLIC4, LINC01342, LDLRAP1, SZRD1, GUSBP11, POLDIP3, BANF2, RRBP1, PCSK2, BPIFC, KLHL17, HES4, PLEKHN1, PERM1,
ISG15, NOC2L, SAMD11, CRKL, TNFRSF18, TTLL10, UBE2J2, LINC00339, CDC42, CIROZ, SYNGR1, KLHL22, DGCR6L, MIR1286, RTN4R, CPLANE2, ARHGEF19, MIR3917, STMN1, RCC2, PADI3, PADI2, SSU72, ATAD3A, TMEM240,
ERC1, LRRC74B, SNAP29, AIFM3, EPHA2, TMEM191A, TCEA3, C1QC, MIR4253, ARFGAP3, PDIK1L, RIT2, LOC100506801, FAM110D, ZNF593, SLC30A2, TRIM63, PLA2G5, CNKSR1, CATSPER4, SH3BGRL3, CEP85, SYF2, RSRP1, ARHGEF10L,
TMEM191C, C22orf39, MRPL40, EXTL1, MIR648, FLJ41941, MIR4632, RNU6-48P, CFAP107, DHRS3, AADACL4, DRAXIN, HSFY1P1, CRYBB2P1, NPPA, NPPA-AS1, NPPB, KIAA2013, KDF1, LOC148413, MRPL20, CCNL2, AURKAIP1, VWA1, ANKRD65,
TMEM278, EIF4G3, TBX1, ZNRF3, PAFAH2, PDPN, MIR3115, KDM1A, RAP1GAP, SLC5A1, LOC100130417, NRSN2, ALPL, MACO1, SDF4, TNFRSF4, LARGE-AS1, ZNF74, CABIN1, TSSK2, ESS2, FBXO42, LINC00898, KIF16B, SCRT2,
THAP7-AS1, DFFA, CECR2, ATP6V1E1, TRIB3, NCMAP, RBCK1, DTD1, CD52, TMCO4, CORT, CENPS-CORT, CENPS, UBXN11, PGD, MIR3198-1, MAN1C1, PRAMEF12, SDF2L1, MIR1976, HMGN2, RPS6KA1, PAX7, AADACL3, TNFRSF1B,
MTHFR, AGTRAP, DEFB125, CLCN6, MIIP, SFN, CCT8L2, NUDC, ATAD3C, ATAD3B, CECR3, TMEM52, CALML6, TBC1D20, C20orf96, DEFB132, ZCCHC3, DEFB129, DEFB128, MIR4761, CELA3B, MFAP2, ADORA2A-AS1, HSPB7, MED15,
SOX12, CFAP61, FAM41C, HDHD5-AS1, TMEM121B, DGCR11, SCARF2, GSC2, CAPZB, ANGPT4, PADI1, KREMEN1, LAPTM5, THAP7, LZTR1, DEFB126, PIGV, ZDHHC18, RAB36, CRYBG2, USP48, MICAL3, BID, GNB1, RBFOX2,
CDC45, PACSIN2, SNTG1, MDS2, DHDDS, TNFRSF8, TTLL1, NR0B2, GPATCH3, GPN2, EIF4ENIF1, RBP7, APOL2, LZIC, NMNAT1, CTNNBIP1, TSPO, GABRD, ADA2, TMEM50A, EP300, MCAT, BIK, IL17RA, CECR7,
DGCR5, NBPF3, HES5, PLCH2, SKI, FAAP20, LRRC38, CASZ1, NADK, PARVG, ZNF683, LIN28A, PIK3CD-AS1, PIK3CD, SLC24A3, SERHL, MYO18B, YDJC, PKDREJ, GTSE1-DT, CDPF1, TRMU, GTSE1, TTC38, RRP7A,
MIR3201, UBE2L3, SYNDIG1, RSPO4, PLOD1, MFN2, LOC284865, LINC00896, UBE4B, APOL1, PNPLA3, TTLL12, CLCNKA, TNRC6B, HDHD5, ARID1A, PPARA, ZDHHC8, LOC388849, TRMT2A, RANBP1, MIR3618, C1QB, RTL6, EPHB2,
SLC2A7, COMT, MIR185, BCL2L13, UPK3A, MIR4762, TTC34, MMEL1, WNT7B, USP18, GAB4, PPIL2, PRR34-AS1, PRR34, LINC00899, LOC730668, IGSF21, NUP50-DT, KIAA0930, MIR1249, SAMM50, KIF1B, LUZP1, MIR548AC, LOC90834,
DGCR2, RER1, PEX10, MIR4535, MIRLET7A3, MIRLET7B, MIR4763, LOC100129534, PRXL2B, TPTEP1, PIM3, IL17REL, EFCAB6-AS1, MIR1306, LOC284933, LINC00207, LINC00229, ENO1-AS1, ENO1, GPR157, MIR34A, SLC2A5, PANK4, ZBED4, RIBC2,
SMC1B, CCDC116, APOL3, MIR551A, ALG12, PI4KAP2, MIR3619, MIR4251, PRDM16-DT, ACTRT2, DEFB127, TXNRD2, TUBGCP6, BRD1, LINC00115, LOC115110, CA6, MAPK1, MOV10L1, DGCR8, RNF223, AGRN, MAVS, PCLO, TPRG1L,
WRAP73, GRIK2, PANX2, NF2, TNFRSF14, MPPED1, MTAP, SMIM1, GFOD3P, LRRC47, LINC01346, C1orf174, PRDM2, LINC01134, CERK, NUP50, PARVB, LOC284661, DFFB, DPYD, MIRLET7BHG, MLC1, NFAM1, SLC25A1, PLA2G6,
C1orf159, DGCR6, ARVCF, SIRAL2, LINC01128, HIRA, ATXN10, MEGF6, HSPG2, PNPLA5, SULT4A1, CCDC27, ARHGEF16, APOL4, SPP2, VAMP3, CFAP74, MORN1, SHISAL1, SLC45A1, PI4KA, TMEM201, RTL10, GNB1L, SLC35E2B,
MMP23B, FBLN1, TTC28, TANGO2, GRAMD4, XKR3, PRAMEF10, PRAMEF4, H6PD, SPATA21, UTS2, RMC1, RHCE, DPH6-DT, LINC00654, NPC1, RRP7BP, ZNF280A, ZNF280B, THAP3, PHF13, ARHGAP8, PRAME, LOC648691, SPSB1,
ANKRD29, CEP104, CELSR1, TRABD, SELENOO, TNFRSF9, RIOK3, HNRNPCL2, CRELD2, CLTCL1, DNAJC11, PARK7, POM121L1P, GGTLC2, TAS1R1, MMP23A, VPS13D, PER3, PHF21B, MST1P2, CDKN2A-AS1, ERRFI1, LAMA3, SERHL2, SYN3,
TP73, PLCB1, EFCAB6, SCUBE1
